Organism: Danio rerio
Source: Alliance of Genome Resources disease annotations
Evidence codes: IEA electronic annotation

Associated genes (1):
- pgap3 (post-GPI attachment to proteins phospholipase 3): implicated via orthology, IEA based on PGAP3 (Hsa)

Further genes annotated to more specific terms (4):
- pgap2 (post-GPI attachment to proteins 2)
- pigo (phosphatidylinositol glycan anchor biosynthesis, class O)
- pigv (phosphatidylinositol glycan anchor biosynthesis, class V)
- pigw (phosphatidylinositol glycan anchor biosynthesis, class W)

Disease: hyperphosphatasia with impaired intellectual development syndrome
An autosomal recessive intellectual developmental disorder characterized by hyperphosphatasia and intellectual disability. Distinctive facial features including hypertelorism, long palpebral fissures, a nose with a broad bridge and a rounded tip, downturned corners of the mouth, and a thin upper lip are also often observed.
Identifier: DOID:0070431
Synonyms: HPMRS; hyperphosphatasia-intellectual disability syndrome; hyperphosphatasia with intellectual disability syndrome; hyperphosphatasia with mental retardation; hyperphosphatasia with mental retardation syndrome; Mabry disease
Parent terms: is a autosomal recessive intellectual developmental disorder; is a phosphorus metabolism disease; is a Multiple Abnormalities
Child terms with annotated genes: hyperphosphatasia with impaired intellectual development syndrome 5 (1); hyperphosphatasia with impaired intellectual development syndrome 1 (1); hyperphosphatasia with impaired intellectual development syndrome 2 (1); hyperphosphatasia with impaired intellectual development syndrome 3 (1); hyperphosphatasia with impaired intellectual development syndrome 4 (1)
